Organism: Mus musculus
Source: miEAA, GO Annotations indirect mature

microRNAs (109):
mmu-miR-665-3p, mmu-miR-466i-3p, mmu-miR-342-3p, mmu-miR-23b-3p, mmu-miR-467g, mmu-miR-466e-3p, mmu-miR-301b-3p, mmu-miR-669f-3p, mmu-miR-10b-5p, mmu-miR-466a-5p, mmu-miR-181a-5p, mmu-miR-30e-5p, mmu-miR-297b-3p, mmu-miR-150-5p, mmu-miR-3572-3p, mmu-miR-532-3p, mmu-miR-590-3p, mmu-miR-3074-2-3p, mmu-miR-196b-5p, mmu-miR-196a-5p, mmu-miR-223-3p, mmu-miR-297c-5p, mmu-miR-410-3p, mmu-miR-691, mmu-miR-205-5p,
mmu-miR-124-3p, mmu-miR-544-5p, mmu-miR-1955-3p, mmu-miR-129-5p, mmu-miR-362-3p, mmu-miR-34b-5p, mmu-miR-3470a, mmu-miR-344d-3p, mmu-miR-3473c, mmu-miR-149-5p, mmu-miR-295-3p, mmu-miR-377-3p, mmu-miR-466q, mmu-miR-217-5p, mmu-miR-669c-5p, mmu-miR-466f-3p, mmu-miR-882, mmu-miR-370-3p, mmu-miR-1839-5p, mmu-miR-693-5p, mmu-miR-291a-3p, mmu-miR-143-3p, mmu-miR-324-3p, mmu-miR-466h-3p, mmu-miR-741-3p,
mmu-miR-203-3p, mmu-miR-1897-3p, mmu-miR-15a-5p, mmu-miR-3473a, mmu-miR-1195, mmu-miR-329-3p, mmu-miR-297a-5p, mmu-miR-669o-5p, mmu-miR-3074-5p, mmu-miR-669m-3p, mmu-miR-3058-5p, mmu-miR-466m-3p, mmu-miR-712-5p, mmu-miR-343, mmu-miR-3072-3p, mmu-miR-664-3p, mmu-miR-17-5p, mmu-miR-302d-3p, mmu-let-7b-5p, mmu-miR-669e-5p, mmu-miR-425-5p, mmu-miR-24-1-5p, mmu-miR-3108-5p, mmu-miR-466p-5p, mmu-miR-455-3p,
mmu-miR-297b-5p, mmu-miR-185-5p, mmu-miR-467f, mmu-miR-666-3p, mmu-miR-3964, mmu-miR-344e-3p, mmu-miR-3078-5p, mmu-miR-155-5p, mmu-miR-1943-5p, mmu-miR-136-5p, mmu-miR-466d-3p, mmu-miR-378a-3p, mmu-miR-340-5p, mmu-miR-291b-3p, mmu-miR-3089-5p, mmu-miR-1187, mmu-miR-294-3p, mmu-miR-24-3p, mmu-miR-466o-3p, mmu-miR-194-5p, mmu-miR-5128, mmu-miR-466n-3p, mmu-miR-26a-5p, mmu-miR-466e-5p, mmu-miR-188-5p,
mmu-miR-331-5p, mmu-miR-3064-3p, mmu-miR-466a-3p, mmu-miR-24-2-5p, mmu-miR-669c-3p, mmu-miR-546, mmu-miR-99b-5p, mmu-miR-23a-3p, mmu-miR-5127

microRNA set: cellular response to amino acid starvation (GO:0034198)
